Organism: Sus scrofa
Source: Gene Ontology annotations
Aspect: cellular component
Evidence codes: IBA biological aspect of ancestor; IEA electronic annotation

Genes annotated directly (3):
- UPK1B (uroplakin 1B): is active in, IEA
- UPK2 (uroplakin 2): is active in, IBA
- UPK1A (uroplakin 1A): is active in, IEA

GO term: apical plasma membrane urothelial plaque
A scallop-shaped plaque, also referred to as an asymmetric unit membrane (AUM), found in the apical plasma membrane of urothelial superficial (umbrella) cells which form a a barrier to the passage of water and soluble toxic compounds found in urine. The plaques are thickened regions of membrane composed of uroplakin transmembrane proteins which form a crystalline array.
Identifier: GO:0120001
Synonyms: asymmetric unit membrane
Parent terms: is a plasma membrane; is a plasma membrane region; part of apical plasma membrane
